ETS2 (ETS proto-oncogene 2, transcription factor)
Homo sapiens, ChEA3 tissue library, urinary

Content: genes co-expressed with the factor in samples of this tissue

Co-expressed genes (300):
IFNGR2, BACH1, IFNAR1, EVA1C, EPCIP, DNAJC28, AP000295.9, AP000322.53, CH507-396I9.3, ABCG1, S100B, VPS26C, IL10RB, RWDD2B, C21orf140, NCAM2, SH3BGR, OLIG1, TMEM50B, IGSF5, RPS26P5, GET1, LOC102723475, CLDN14, PRMT2,
TMPRSS3, NEK4P1, CH507-9B2.9, SSR4P1, DSCAM, NRIP1, PDE9A, PCP4, SLC5A3, SYNJ1, USP16, AGPAT3, CH507-9B2.1, SPATA20P1, YBEY, PKNOX1, HUNK, FAM3B, JAM2, AP000275.65, BACE2, GAPDHP16, RBM11, LCA5L, PIGP,
DSCR8, SMIM11B, MAP3K7CL, RP11-432N13.2, RSPH1, SMIM11, KCNJ15, TRPM2, POLR2CP1, USP25, CH507-9B2.4, CBR1, LTN1, IFNAR2, C21orf91, AP001506.1, ITSN1, DSTNP1, UBASH3A, GRIK1, CHODL, C2CD2, PRDM15, HLCS, CYYR1,
SETD4, MRPL39, RBMX2P1, KCNE1, KCNE2, MORC3, DSCR4, LRRC3, HEMK2, ADARB1, SNX19P3, PTTG1IP, TTC3P1, KRTAP26-1, TRAPPC10, HSPA13, POFUT2, DYRK1A, SUMO3, PDXK, TEKT4P2, CLDN8, TMPRSS2, SPATC1L, DIP2A,
CH507-9B2.5, RCAN1, ERG, TCP10L, CLIC6, ABCC13, CBR3, MSANTD2, ITGB2, PCBP3, ICOSLG, HSF2BP, CH507-152C13.3, ZBTB21, WDR4, OLIG2, RPSAP64, FBXW11, KRTAP27-1, DOP1B, PSMG1, PCDHA12, RBPMSLP, BTG3, SIM2,
PWP2, MCM3AP, MEMO1, MTRES1, CFAP410, EXOSC3, KRTAP8-2P, SCAF4, SON, URB1, SRSF9P1, GABPA, SLC37A1, MIS18A, DNMT3L, SLC19A1, CH507-9B2.3, LLPHP2, CFAP298, UMODL1, SOD1P3, NLK, SLX9, KRTAP13-6P, POLR2C,
SAMSN1, RPL12P9, DONSON, GATD3, TIMM9, UBE2A, TIMM9P2, RP11-51E20.1, RPS26P4, GAPDHP14, RIMKLBP1, ADAMTS1, RP11-305O4.2, METTL21AP1, MRPS6, TEKT4, FDX1P2, CRYAA, EXOSC3P1, TIAM1, PAXBP1, ATP5MFP1, ERLEC1P1, CCT8P1, PCNT,
BRWD1, APP, AF165138.7, BP-2171C21.6, HMGN1P2, ADAMTS5, PCBP2P1, RPS9P1, RPL18AP2, RP11-215G15.4, AP000275.64, RIPPLY3, BTF3P12, SPSB1, RNGTTP1, UBE2G2, MAPK6P3, AF121897.4, NCSTNP1, AL356585.1, AL356585.2, SNRPGP4, MTCYBP21, USF1P1, RIMKLB,
RPS5P2, RPL37P3, TRIM6-TRIM34, UFC1, ANKRD34C, MRPL51P2, TFF3, SIGLEC26P, RRP1, RUNX1, SOD1, AP000705.6, RP11-382J24.2, AC004022.8, RP11-252I14.2, RP11-2H8.3, AL354822.1, MRAP, FBXW11P1, AIRE, HMGN1P36, IMMT, LSS, RP11-63A23.2, C21orf58,
SLC25A15P5, RIMKLBP2, TSPEAR, BTF3P6, LIPI, RP11-718M20.5, KRTAP22-2, DPRXP5, KRTAP11-1, KRAS, PSMD4P1, KRTAP7-1, RPL3P1, TTC3, VDAC2P1, SNX19, H2AZP1, NDE1P2, KRTAP20-1, CRYZL1, KRTAP19-8, RP11-438N5.2, SLC25A15, RPL39P40, RP11-139E19.2,
RP11-454L9.2, AP000563.2, AC019181.3, SNRPGP13, SPATA20, PFKL, SREK1IP1, BP-21201H5.1, THUMPD1P1, AL662852.1, AL929561.1, BX248413.1, CR388407.1, CR547123.1, CR933783.1, RPS20P1, PPP1R2P2, TMEM97P1, RPL34P3, THUMPD1, MX1, CYCSP41, RP5-877J2.1, USF1, CH507-42P11.8,
AP001425.14, TCP10L3, RPS5P3, H2AZP3, MTND5P1, ATP5PO, MX2, HERPUD2, MAPK6P2, KRTAP12-2, TCP10L2, RPL23P2, TPTE, MYL6P1, ANKRD20A1, SLC25A15P4, SLC6A6P1, MTND6P21, AC011431.1, UBE3A, ZNF299P, EIF4A1P8, KRTAP25-1, RNF6P1, KRTAP20-4
